# TM2D2

Organism: Homo sapiens
Source: Harmonizome dataset Pathway Commons Protein-Protein Interactions
Set type: interacting protein
Association: protein-protein associations from low-throughput or high-throughput protein-protein interaction data
Measurement: association by data aggregation

TM2 domain containing 2. The protein encoded by this gene contains a structural module related to that of the seven transmembrane domain G protein-coupled receptor superfamily. This protein has sequence and structural similarities to the beta-amyloid binding protein (BBP), but, unlike BBP, it does not regulate a response to beta-amyloid peptide. This protein may have regulatory roles in cell death or proliferation signal cascades. This gene has multiple alternatively spliced transcript variants which encode two different isoforms. [provided by RefSeq, Jul 2008] (NCBI Entrez Gene Database, 83877)

Genes (1):
- PARP2 (poly(ADP-ribose) polymerase 2)

Link: http://www.ncbi.nlm.nih.gov/gene/83877
